ZNF75D (zinc finger protein 75D)
Homo sapiens, ChEA3 tissue library, pancreas

Content: genes co-expressed with the factor in samples of this tissue

Co-expressed genes (300):
ZNF449, PIKFYVE, LTN1, GABPA, TRAPPC8, RPS6KC1, RECQL, ZNF510, FOXN2, TRIM23, MED23, FAR1, FBXO38, ZNF45, DCAF17, PIK3CA, SF3B1, CEP120, ZNF304, ITCH, INTS2, MTREX, SMCHD1, HEATR5B, RC3H2,
GTF2A1, EXOC2, RBAK, UHMK1, NUP58, USP32, RLIM, MFN1, BBS10, PARG, WRN, GTF3C3, ZNF227, ZNF879, ZNF235, XPOT, SPAST, TBC1D23, ANAPC4, ZNF17, EPRS1, POLR2B, ZNF845, WDR47, NUP133,
OSBPL8, WASHC4, WDCP, MBLAC2, LARP4, MAK16, HAUS6, STAG1, POT1, TMEM161B, SOCS6, DCUN1D4, METTL4, RNGTT, ATF2, SP3, PUM2, TASOR, VPS54, THAP12, EIF4B, RAP2A, SPOPL, TRIM37, RMND5A,
ATL2, VWA8, TNPO1, UBR2, VIRMA, ARK2N, ZNF343, RAPGEF6, SOCS4, ANKIB1, PANK3, TBCEL, TAF1, KLHL12, UBA6, GTF2E1, VPS50, INTS8, ZFP62, LARS1, RP11-835E18.4, ORC3, ZNF12, RABEP1, ZNF81,
PIGN, OBI1, DNM1L, PPP4R1, VCPIP1, ZMYM4, ABHD10, DMXL1, DDX6, IPO8, ZNF184, HSPA4, ATP7A, ZNF180, CUL5, TMX2P1, TVP23C-CDRT4, ELP1, MAPK1, CAND1, XPO4, STRN, TOP2B, RBM27, TRIP12,
CEBPZ, KBTBD8, ZNF146, RHOT1, CRNKL1, FAM199X, PDS5A, SETD3, PPP1CB, ZFYVE16, AGGF1, IBTK, PIK3R4, RPRD1A, GCC1, UBXN7, TASOR2, CUL4B, MTIF2, CCNT1, SMARCA5, NUFIP2, PAPOLG, CMTR2, COPB2,
HMGN4, CARNMT1, MARCHF7, ACAP2, MIB1, WASHC2C, SETX, CRKL, LYSMD3, ZNF658B, MFAP3, MAP3K7, BIVM-ERCC5, THAP9, STXBP3, MATR3, MCM9, TMEM135, ZNF155, DHX40, RANBP2, MKLN1, SLC9A6, XPO1, CEP192,
OPA1, MTM1, ZBTB11, FAM76B, RP2, ZBED8, CEPT1, DDX50, PPP2R5C, FAM114A2, YTHDC2, DPY19L4, PPP4R3B, SHQ1, ZZZ3, KCTD9, BIRC2, CREB1, ZNF594, SET, MON2, TMEM170B, NUP50, ZFP90, PRKD3,
PRKAA1, ZNF30, CAPZA1, DCAF6, URI1, CSNK1A1, ZMYM1, ZKSCAN4, ARFGEF2, TARS1, HIPK3, ZNF852, GFM2, UBA3, GIN1, OSBPL9, DHX15, TRAPPC11, KBTBD2, ZNF572, HADHA, G3BP1, ELP2, CCDC117, SPIN3,
RRN3, COPB1, ATM, IQGAP1, USP34, NAA35, FAM91A1, ANKRD13C, RARS1, SYNCRIP, OTUD3, MEX3C, PTPN11, CLCN3, LIN7C, IARS1, ZNF484, POLR1B, UBR5, USO1, RALGAPB, XPO7, NEDD1, HSPA9, TTC27,
EXOC1, CHUK, ZNF182, ZNF627, CUL3, WDR36, MAP2K4, SMIM13, MRPL35, DCAF1, RAB3GAP1, STX6, ZFP1, PSD3, ZNF14, IPO11, AP000275.65, PI4K2B, MED13, NAB1, PPWD1, WDFY1, OXNAD1, RNF14, USP47,
AL022067.1, PMS1, STRN3, BBS7, TMLHE, FAM20B, ASXL2, CDC27, SACM1L, RNF20, HNRNPH1, ZNF322, OR2C3, TRUB1, NUDT12, NSFP1, FGFR1OP2, POGK, CANX, TNKS2, OMA1, TAF5, ENOX2, TXNDC16, HDAC9
